infantile myofibromatosis 2
Drosophila melanogaster, Alliance of Genome Resources disease annotations

An infantile myofibromatosis that has material basis in heterozygous mutation in the NOTCH3 gene on chromosome 19p13.

Identifier: DOID:0070667
Synonyms: IMF2
Parent terms: is a autosomal dominant disease; is a infantile myofibromatosis
Evidence codes: IEA electronic annotation

Associated genes (1):
- N (Notch): implicated via orthology, IEA based on NOTCH3 (Hsa)
